# thiol oxidase activity

Organism: Macaca mulatta
Source: Gene Ontology annotations
Aspect: molecular function
Evidence codes: IEA electronic annotation

Catalysis of the reaction: 2 R'C(R)SH + O2 = R'C(R)S-S(R)CR' + 2 H2O2.

Genes annotated directly: enables, IEA (6):
GFER, QSOX1, ERO1A, P4HB, ERO1B, QSOX2

Identifier: GO:0016972
Parent terms: is a disulfide oxidoreductase activity; is a oxidoreductase activity, acting on a sulfur group of donors, oxygen as acceptor
Child terms with annotated genes: flavin-dependent sulfhydryl oxidase activity (3)
